sensory system development
Canis lupus familiaris, Gene Ontology annotations

The process whose specific outcome is the progression of a sensory system over time from its formation to the mature structure.

Identifier: GO:0048880
Parent terms: is a system development; is a animal gross anatomical part developmental process
Child terms with annotated genes: lateral line system development (1); visual system development (132)
Aspect: biological process
Evidence codes: IEA electronic annotation

Genes annotated directly (2):
- ISL1 (ISL LIM homeobox 1): involved in, IEA
- POU4F1 (POU class 4 homeobox 1): involved in, IEA

Further genes annotated to more specific terms (133):
TFAP2B, SMARCD3, MEIS1, ABCB5, CPAMD8, CRB1, LOC609894, SOX12, PROM1, BLOC1S3, MFAP5, ATF6, PAX6, RD3, C3, PRSS56, ANGPTL7, ZNF513, PBX1, PDGFRA, CRYBG3, STRA6, CRYBA1, HDAC1, CRYBA4,
CRYGC, TDRD7, SOX4, TMEM132E, PHACTR4, TH, C12orf57, RPGR, HIPK2, PDE6B, SLC1A1, PAX4, A0A8I3N3D5, USH1C, PDE6A, DCX, SCO2, COL4A1, SMG9, LHX1, FBN1, IFT122, CRYAA, CRYGB, CRYGS,
ATF4, PTF1A, ATOH7, LAMA1, OPN4, RDH13, FOXE3, SOX9, TWIST1, MAB21L2, SAXO6, THY1, C1QA, RPGRIP1L, LRP5, RP1L1, MFAP2, GDF3, MAF, NRL, CHD7, FZD5, PROX1, MEIS2, TGFB2,
FZD4, RPGRIP1, SIX6, EPHA2, OPN5, TBX2, TBC1D32, CRYBB2, SAMD7, RS1, BFSP1, FBN2, INHBA, CRYBB1, MAB21L1, CEP290, CRYBB3, CRYGA, CRYGN, CRB2, SLC6A3, CLDN3, CRYGD, CALB1, DRD2,
SDK2, ZHX2, FREM2, NHS, NF2, BMPR2, TMOD1, NEUROD4, LCTL, PRICKLE1, PMEL, KRT12, NIPBL, ALDH1A3, CLDN19, HSF4, POC5, MED1, P2RY12, SOX11, CRYBA2, BMP7, PDGFRB, PBX3, SH3PXD2B,
TENM3, PXDN, HES5, PBX2, RP1, DZANK1, SIX3, ZDHHC16
